# GerE / GerR – Mid-late Spore Coat iModulon

Organism: Bacillus subtilis 168
Source: iModulonDB, dataset nicolas
Method: independent component analysis of an RNA expression compendium
Expression variance explained: 0.66%

Member genes:
- sscA (BSU_09958): small spore protein
- cotZ (BSU_11740): spore crust protein (insoluble fraction) [Function unknown]
- S420 (new_1249889_1250015_c): intergenic region
- cotY (BSU_11750): spore crust protein (insoluble fraction) [Function unknown]
- cotX (BSU_11760): spore crust protein (insoluble fraction) [Function unknown]
- S421 (new_1251175_1251272_c): intergenic region
- cotW (BSU_11770): spore crust protein (insoluble fraction) [Function unknown]
- cotV (BSU_11780): spore crust protein (insoluble fraction) [Function unknown]
- yjcZ (BSU_11809): unknown
- S424 (new_1253253_1253384): intergenic region
- spoVIF (BSU_11810): unknown [Function unknown]
- cotT (BSU_12090): spore coat protein (inner)
- ykzV (BSU_14569): unknown
- S530 (new_1527018_1527086_c): 5'UTR of ykzV
- cgeA (BSU_19780): spore crust protein [Function unknown]
- sspG (BSU_32640): small acid-soluble spore protein (minor)
- cotG (BSU_36070): spore coat protein

Regulator: [SigK  and  GerE]  or  [SigK  and  GerR]
Function: Production of spore coat and crust proteins. Omitted from sporulation analysis because all genes are contained by SigK1 & 2, and activity levels are very noisy in non-sporulating conditions.
Category: Sporulation
Overlap with the known regulon: precision 76%, recall 13%
